ISY1
Homo sapiens, miEAA, miRTarBase mature

microRNAs (74):
hsa-miR-6821-5p, hsa-miR-450a-1-3p, hsa-miR-302b-3p, hsa-miR-588, hsa-miR-520h, hsa-miR-20b-5p, hsa-miR-4298, hsa-miR-5685, hsa-miR-3940-5p, hsa-miR-4536-3p, hsa-miR-1304-3p, hsa-miR-520b-3p, hsa-miR-5007-5p, hsa-miR-520d-3p, hsa-miR-519d-3p, hsa-miR-4435, hsa-miR-4731-5p, hsa-miR-129-5p, hsa-miR-6855-5p, hsa-miR-302e, hsa-miR-6807-5p, hsa-miR-302a-3p, hsa-miR-520a-3p, hsa-miR-150-5p, hsa-miR-6793-5p,
hsa-miR-3170, hsa-miR-186-3p, hsa-miR-20a-5p, hsa-miR-4687-5p, hsa-miR-4252, hsa-miR-4438, hsa-miR-4797-5p, hsa-miR-520e-3p, hsa-miR-4701-5p, hsa-miR-526b-3p, hsa-miR-3913-5p, hsa-miR-302c-3p, hsa-miR-106b-5p, hsa-miR-211-3p, hsa-miR-519c-3p, hsa-miR-548s, hsa-miR-6720-3p, hsa-miR-3187-3p, hsa-miR-6513-5p, hsa-miR-302d-3p, hsa-miR-520g-3p, hsa-miR-668-5p, hsa-miR-4270, hsa-miR-4518, hsa-miR-7151-3p,
hsa-miR-520c-3p, hsa-miR-4639-3p, hsa-miR-421, hsa-miR-372-3p, hsa-miR-3194-5p, hsa-miR-373-3p, hsa-miR-4441, hsa-miR-671-5p, hsa-miR-887-5p, hsa-miR-7155-5p, hsa-miR-4690-3p, hsa-miR-1302, hsa-miR-3122, hsa-miR-93-5p, hsa-miR-106a-5p, hsa-miR-6754-5p, hsa-miR-193b-5p, hsa-miR-17-5p, hsa-miR-6794-3p, hsa-miR-5589-5p, hsa-miR-9500, hsa-miR-4507, hsa-miR-1266-5p, hsa-miR-512-3p
